amisulpride
Homo sapiens, DrugCentral

Targets (11):
- DRD2 (dopamine receptor D2): antagonist; mechanism of action; pKi 8.553; gpcr
- HTR1D (5-hydroxytryptamine receptor 1D): pKi 5.873; gpcr
- DRD3 (dopamine receptor D3): antagonist; mechanism of action; pKi 8.495; gpcr
- HTR1B (5-hydroxytryptamine receptor 1B): pKi 5.758; gpcr
- ADRA2A (adrenoceptor alpha 2A): pKi 5.953; gpcr
- DRD4 (dopamine receptor D4): pKi 5.625; gpcr
- HTR7 (5-hydroxytryptamine receptor 7): pKi 7.939; gpcr
- HTR2A (5-hydroxytryptamine receptor 2A): pKi 5.081; gpcr
- ADRA2C (adrenoceptor alpha 2C): pKi 5.812; gpcr
- HTR6 (5-hydroxytryptamine receptor 6): pKi 5.382; gpcr
- HTR2B (5-hydroxytryptamine receptor 2B): pKi 7.886; gpcr
